Organism: Homo sapiens
Source: Harmonizome dataset Klijn et al., Nat. Biotechnol., 2015 Cell Line Gene Mutation Profiles
Set type: cell line
Association: gene-cell line associations by mutation of gene in cell line
Measurement: single nucleotide polymorphism by microarray

Genes (141):
ACACB, ACADSB, ADAMTS9, ADAP1, ADNP2, AGAP3, AHCTF1, AHNAK, AK5, AKAP6, ALKBH4, ANK1, ANKS6, ASPSCR1, ATM, ATR, BOP1, BTBD7, CAPNS1, CCDC15, CCDC88A, CDC7, CEP295, CIAO1, CMTM4,
CNTRL, COG7, COL12A1, CTU2, DDHD1, DIP2C, DOCK1, DYNC2H1, DYNC2I2, ECPAS, ELAPOR2, EPHB4, ERCC6, ERV3-1, EXOC6, FAAP24, FAH, FAM20C, FBXO45, FBXO6, FLRT2, FOXL1, GIGYF2, GPR87, GTF3C1,
HEATR3, HERC6, HID1, HLA-DRB4, HMX1, HOXA9, HPN, IL22RA1, IL7R, INTS1, IQCN, ITGB4, KDM3B, KIAA0825, KMT2D, KRAS, LDLRAD3, LIPE, LMTK3, LZTS1, MAMLD1, MAP10, MAP3K4, MED1, MIOS,
MPDZ, MPP3, MROH1, MTMR4, NARF, NAV2, NBAS, NEK1, NINL, NIPAL4, NPEPL1, OBSCN, OSBPL8, OXR1, PATJ, PBLD, PDE12, PEAK1, PIGO, PIP4K2C, PITRM1, PLCG1, PLXND1, POLR3E, PPP2R1A,
PTPN6, RBCK1, RDH10, RIF1, RLIG1, RPS6KA5, SAMD11, SAV1, SEC14L1, SFRP4, SH3BP1, SLC25A27, SLC37A2, SLFN13, SMAD3, SMPDL3B, SNRNP40, SPAG5, SPOCK3, SPRYD7, SRCAP, ST8SIA1, ST8SIA4, SYNE2, TBC1D8B,
TENM3, TENM4, TMX1, TNK2, TNRC18, TP53, TRAM1, TRPS1, TRPV1, UBE2H, VPS50, ZC3HC1, ZMYM3, ZNF318, ZNF585B, ZNF621

Gene list: SW 900
